# negative regulation of cell proliferation in bone marrow (GO:1903769)

Organism: Homo sapiens
Source: miEAA, GO Annotations mature

microRNAs (2):
hsa-miR-10a-3p hsa-miR-188-5p
